GO term: apelin receptor signaling pathway
Species: Xenopus laevis
Database: Gene Ontology annotations
Description: A G protein-coupled receptor signaling pathway initiated by apelin binding to its receptor on the surface of a target cell, and ending with the regulation of a downstream cellular process.
Identifier: GO:0060183
Synonyms: apelin receptor signalling pathway
Parent terms: is a G protein-coupled receptor signaling pathway
Aspect: biological process
Evidence codes: IMP mutant phenotype

Genes annotated directly (2):
- aplnr.L (apelin receptor L homeolog): acts upstream of or within, IMP PMID:17412318
- aplnr.S (apelin receptor S homeolog): acts upstream of or within, IMP PMID:17412318
